Ubl3
Mus musculus, miEAA, NPInter mature

microRNAs (40):
- mmu-miR-129-2-3p
- mmu-miR-130a-3p
- mmu-miR-130b-3p
- mmu-miR-141-3p
- mmu-miR-142a-3p
- mmu-miR-143-3p
- mmu-miR-1955-5p
- mmu-miR-1956
- mmu-miR-1960
- mmu-miR-199a-3p
- mmu-miR-199b-3p
- mmu-miR-291a-3p
- mmu-miR-294-3p
- mmu-miR-295-3p
- mmu-miR-299a-3p
- mmu-miR-29b-1-5p
- mmu-miR-301a-3p
- mmu-miR-301b-3p
- mmu-miR-302a-3p
- mmu-miR-302b-3p
- mmu-miR-302c-3p
- mmu-miR-302d-3p
- mmu-miR-340-3p
- mmu-miR-410-3p
- mmu-miR-450b-3p
- mmu-miR-465a-3p
- mmu-miR-465b-3p
- mmu-miR-465c-3p
- mmu-miR-466h-5p
- mmu-miR-466j
- mmu-miR-466k
- mmu-miR-539-3p
- mmu-miR-665-3p
- mmu-miR-677-5p
- mmu-miR-683
- mmu-miR-693-3p
- mmu-miR-694
- mmu-miR-721
- mmu-miR-873a-5p
- mmu-miR-877-3p
